Gene list: PMC7386301-Table 8.xlsx-Supplementary Table S8-Supplementary Table S8 Transcription Factor Expression In Mammalian BMDM After LPS Stimulation IRF6
Species: Homo sapiens
Database: Enrichr library Rummagene transcription factors
Study: PMC7386301
Set type: gene sets mined from supplementary tables of open-access papers
Resource: https://rummagene.com/

Genes (421):
ADNP ADNP2 AEBP1 AEBP2 AHCTF1 AHR AHRR AKAP8 AKAP8L AKNA ALX1 ANKZF1 ARHGAP35 ARID2 ARID3A ARID3B ARID5A ARID5B ARNT ASH1L ATF1 ATF2 ATF3 ATF4 ATF6
ATF6B ATF7 ATMIN ATOH8 BACH1 BARX2 BATF BATF2 BATF3 BAZ2A BAZ2B BBX BCL6 BHLHE40 BHLHE41 BMAL1 BNC2 BPTF CAMTA1 CAMTA2 CARF CC2D1A CDC5L CEBPG CEBPZ
CENPA CENPB CENPS CENPS-CORT CENPT CGGBP1 CHCHD3 CIC CLOCK CREB1 CREB3 CREB3L1 CREB3L2 CREB3L3 CREB5 CREBL2 CREBZF CREM CSRNP1 CSRNP2 CTCF CUX1 CXXC1 CXXC5 DBP
DDIT3 DEAF1 DMTF1 DNMT1 DNTTIP1 DOT1L DR1 DRAP1 DZIP1 E2F2 E2F3 E2F4 E2F5 E2F6 E2F8 EEA1 EGR1 EGR3 ELF1 ELF2 ELF4 ELK1 ELK3 ELK4 EPAS1
ERF ERG ESRRA ETS1 ETS2 ETV1 ETV3 ETV4 ETV5 ETV6 FBXL19 FIZ1 FLI1 FLYWCH1 FOS FOSL1 FOSL2 FOXJ2 FOXJ3 FOXK2 FOXN2 FOXO1 FOXO3 FOXP1 FOXS1
GABPA GATAD2A GATAD2B GCM1 GFI1 GLIS3 GLMP GLYR1 GMEB1 GMEB2 GPBP1 GPBP1L1 GTF2B GTF2I GTF3A GZF1 HBP1 HDX HES1 HES6 HIF1A HINFP HIVEP1 HIVEP2 HIVEP3
HLX HMBOX1 HMG20A HMG20B HMGA1 HOMEZ HOXA7 HOXB9 HOXC6 HOXC8 HSF1 HSF2 IKZF1 IKZF2 IKZF5 IRF1 IRF2 IRF3 IRF5 IRF7 IRF8 IRF9 IRX3 JAZF1 JDP2
JRKL JUN JUNB KAT7 KCMF1 KDM2A KDM2B KDM5B KIN KLF10 KLF3 KLF4 KLF7 KLF9 KMT2B L3MBTL3 LCOR LCORL LHX2 LIN54 LTF LYL1 MAFB MAFF MAFG
MAX MAZ MBD2 MBD3 MBD4 MBD6 MBNL2 MECP2 MEF2A MEF2C MEF2D MEOX2 MGA MITF MKX MLX MLXIP MNT MSC MTERF2 MTERF3 MTERF4 MTF1 MTF2 MXD1
MXD3 MXD4 MXI1 MYBL2 MYNN MYSM1 NACC2 NCOA1 NCOA2 NCOA3 NFAT5 NFATC1 NFATC3 NFE2L1 NFE2L2 NFE2L3 NFIC NFIL3 NFIX NFKB1 NFKB2 NFX1 NFXL1 NFYB NFYC
NHLH1 NKRF NPAS2 NR1D2 NR1H2 NR1H3 NR2C1 NR2C2 NR2F6 NR3C1 NR4A2 NR4A3 NR5A1 NRF1 PA2G4 PATZ1 PBX1 PBX3 PCGF2 PHF1 PHF20 PHF21A PIN1 PKNOX1 PLAGL1
PLAGL2 PLSCR1 POGK POU2F2 POU2F3 PPARG PRDM1 PRDM2 PRDM4 PREB PRMT3 PRRX1 PRRX2 PURA PURB RARA RARG RBAK RBCK1 RBSN REL RELA RELB REST RFX5
RLF RORA RREB1 RUNX1 RUNX2 RUNX3 RXRA RXRB SAFB2 SGSM2 SKI SKIL SMAD1 SMAD3 SMAD4 SMAD5 SNAI1 SNAI2 SNAPC2 SNAPC5 SON SP1 SP3 SP5 SPEN
SPI1 SPIC SREBF1 SREBF2 SRF STAT1 STAT2 STAT3 STAT4 STAT5B STAT6 TAL1 TBP TBPL1 TBX18 TBX3 TCF12 TCF3 TCF4 TCFL5 TEAD1 TEAD2 TEAD3 TEAD4 TEF
TERB1 TERF1 TERF2 TET2 TET3 TFCP2 TFDP1 TFDP2 TFDP3 TFE3 TFEB TFEC TGIF1 TGIF2 THAP1 THAP2 THAP3 THAP4 THAP7 THRA THRB THYN1 TIGD2 TMF1 TRPS1
TTF1 TWIST2 UBP1 USF1 USF2 VDR WIZ XBP1 XPA YBX1 YBX3 YY1 ZBED5 ZBTB1 ZBTB11 ZBTB17 ZBTB18 ZBTB21 ZBTB22 ZBTB24 ZBTB25 ZBTB33 ZBTB34 ZBTB37 ZBTB38
ZBTB4 ZBTB41 ZBTB43 ZBTB44 ZBTB45 ZBTB5 ZBTB6 ZBTB7A ZBTB7B ZBTB9 ZC3H8 ZEB1 ZFP1 ZFP62 ZFP90 ZFP91 ZFPM1 ZGPAT ZKSCAN1 ZSCAN26 ZZZ3
